Organism: Mus musculus
Source: Alliance of Genome Resources disease annotations
Evidence codes: IEA electronic annotation; TAS traceable author statement

Associated genes (6):
- Cdkn2b (cyclin dependent kinase inhibitor 2B): implicated via orthology, IEA based on CDKN2B (Hsa)
- Kdm6a (lysine (K)-specific demethylase 6A): implicated, TAS (Kdm6a<tm1Cdcn>) PMID:29479066
- Ezh2 (enhancer of zeste 2 polycomb repressive complex 2 subunit): implicated via orthology, IEA based on EZH2 (Hsa)
- Csf3r (colony stimulating factor 3 receptor): implicated via orthology, IEA based on CSF3R (Hsa)
- Asxl1 (ASXL transcriptional regulator 1): implicated via orthology, IEA based on ASXL1 (Hsa)
- Tet2 (tet methylcytosine dioxygenase 2): implicated via orthology, IEA based on TET2 (Hsa)

Disease: chronic myelomonocytic leukemia
A chronic leukemia characterized by monocytosis, increased monocytes in the bone marrow, variable degrees of dysplasia, but an absence of immature granulocytes in the blood.
Identifier: DOID:0080188
Synonyms: chronic myelomonocytic leukemias
Parent terms: is a chronic leukemia; is a myelodysplastic/myeloproliferative neoplasm; is a myeloid leukemia
